Organism: Homo sapiens
Source: Harmonizome dataset Roadmap Epigenomics Histone Modification Site Profiles (part 1 of 2)
Set type: histone modification site profile
Association: gene-histone modification site profile associations by modification of histone near gene in cell or tissue
Measurement: histone DNA-binding by ChIP-seq

Genes (4398):
NEDD4, SLC15A4, ENGASE, MIR4721, MIPEP, GCNT2, DNAAF4-CCPG1, WDSUB1, MIR4779, VPS35, SPAG17, TAF3, TBC1D15, PENK, RNF25, PDZRN3, GPM6B, LOC100131564, PRKAB2, RTF1, MIR31HG, ZNF487, SH3KBP1, SOX21, CHN2,
RANGAP1, PSMA6, FAM161A, ZNF213, CEP152, C4orf46, PDGFD, GPRC5A, HSPA13, ATG5, METAP2, SLC9D1, LOC389705, FBN2, TYW5, COL11A1, LOC286190, PPP2R2A, WDR36, ETAA1, ZNF264, RAB27B, AP2B1, EFNA1, ANKS1B,
DPP4, RNF20, CPSF6, XPNPEP3, MIR3190, DGKD, LAS1L, PMS2P1, POLR3C, TIMP3, TUT4, LOC100507634, ME1, MYL12B, SNX9, NRIP3, PGGHG, SZT2, LUZP6, RPS3A, COQ2, TMF1, ARHGAP5, WBP11, MIR4708,
RBMX2, MIR3652, METTL21A, CDR2L, ITGAV, RNMT, ETNK1, RAB9A, EFHB, RPF2, APAF1, SAXO1, EPX, CDKL1, ZNF568, KPNA5, FBXO7, PRNP, TEX29, ZNF585B, SGTB, RBM33, MEX3C, CDC42BPA, REEP3,
HTRA2, KMT2A, TRHDE, ZC3H13, LRRK1, PAIP2B, LRRC8C, SEC23B, KIFAP3, SLC25A3, PPP1R3G, LAP3, MRPL45P2, BTBD7, IL27RA, RBBP7, TES, VHL, MIR4432, CPNE4, PSMB7, KLHL29, FGF14-IT1, LRP12, CFAP263,
RAD51AP2, RIC1, VPS13C, DRAM2, HPCAL4, MIR144, GTF2H5, COL4A6, L3MBTL2, VPS29, DNAJC15, MLH1, DIAPH3, CKMT2, DDIT4L, ASRGL1, SIAH1, SNORA77, VMA21, EIF1AX, LRIG3, SNORD19, EPS15, ERV3-1, EFCAB7,
SSBP2, TCEANC2, RIOK1, HACE1, ATXN3, RAP1A, NCAPH, SPATA22, SLC10A3, TMEM184B, DCP1B, MAGI2, ZNF254, KCTD16, KLHL26, ZBTB2, ACYP2, CTIF, C3orf18, JAKMIP3, CAPS2, C10orf88, EXO1, TMEM132C, CUX1,
CASD1, CCDC13, SNORD56, SLC15A3, KAT2B, LRATD2, SFXN4, AGAP1, PRPF38A, TBC1D9, TCF24, TCP11L2, SLC12A8, GSTP1, CAV2, PBDC1, TLE1, MBD2, SPATA2, FBXW4, STAM2, CDON, HPF1, ZSCAN16, ALKBH5,
ETV5, UCN, ZNF32, EML4, MBTD1, SERINC1, CDADC1, DCLRE1A, ADGRG6, STUM, NSMCE1, STRIP2, SUPT7L, MICU1, INTS7, NDUFAF1, SFXN1, DCX, SLC25A5-AS1, DNAJC27, TOR1AIP2, PCDH17, TBC1D7, BTBD8, RALGAPA1,
LVRN, STK17B, SETDB1, TCOF1, TIMM17A, COPS8, LMTK2, MIS12, CCDC138, WASL, BACH2, MYOG, LOC100287015, ODF2L, SLC2A13, H2AC15, CEPT1, GPR75-ASB3, NUFIP1, ZFAND5, HMGCS1, CYB5R5, GLRX3, SLC30A9, RICTOR,
HACD4, CYP51A1, HS3ST3A1, PTGIS, MYBL1, LINC02872, ACYP1, CHIC2, AIFM1, BRME1, FOXN3, CFL1P1, RAB6A, LTB4R, NPAS2, ORAI1, CENPE, SPACA9, PRKCQ, PER1, FUCA2, XPC, SLC20A2, NAT14, CTNNAL1,
PPID, NAT9, CCDC90B, XKRX, CARMIL1, RIBC2, ARMCX5-GPRASP2, BPNT2, COP1, CEP135, TXNDC5, USP10, DUSP12, SLC9A8, ANTXRL, METTL25, SLC38A6, B4GALT4, IBTK, INTU, ZFP91, MIPOL1, PIK3R4, C21orf91, SNRPD1,
CPNE8, FERMT2, FAM13A, GSG1, LINC00526, FIGNL1, TENT2, CIP2A, SHISAL2B, GPR4, GNL2, RAP2C, ZFAT, LOC440434, RIMKLA, DPM1, RHEB, PEX5L, L3MBTL3, WDR6, S1PR1, VAMP3, MAPKBP1, OSGIN2, PAN3,
ZMYND12, MSH4, SLC43A1, L3MBTL1, DYNC2I2, TPMT, CXADR, TXLNGY, FBXW2, CCDC126, COL5A2, ZNF10, ZBED11, ANKRD13C-DT, MTMR9, WASHC4, SRSF4, CALB1, ZNF280C, UBQLN1, RBM45, NUBPL, PLEKHA3, FZD9, MAPK14,
BRD8, PPP3R1, UROS, PARL, MYB, RGCC, CSNK1A1, CNKSR3, BRCC3, EIF4G3, PICALM, WHRN, CRKL, MASTL, ZNF92, BSDC1, ZFP69B, BRAF, PLGRKT, ZNF772, CCSER1, HMCN1, ARRDC1, ATP1B3, MAGI3,
KCTD14, OGFR, CHADL, UBR5, PHF14, PCOLCE, SUV39H1, CLPSL2, ACTB, EVC2, FUT9, SRSF12, SLC22A23, EEF1DP3, TRAPPC13, TP53BP1, CACUL1, KIF3A, TFG, DHX38, WDR35, HS3ST2, ZNF829, LOH12CR2, CBX3,
YWHAB, INTS8, MIR4254, PAFAH1B1, KCNMA1, NUP62CL, AQP11, CDIN1, RALGAPA2, LOC100130451, CYB5B, S100A10, SLC49A4, MRPL45, BMP2K, PARP9, ZFC3H1, ULK2, SYS1, KLHDC8B, ENPP1, SAYSD1, AK7, FIP1L1, HOMER3,
SFR1, NEK2, CCSER2, ATP6V0CP3, CTR9, THAP10, ACADM, USP15, CCT6A2P, POU6F1, SCAMP3, TMSB4Y, RALA, GLRA3, CNOT1, NAA50, EDRF1, BCCIP, SIGIRR, LINC00240, SPEF1, TRAK2, MGAT1, MAN1A2, ASAP2,
CEP76, TNKS, GPN3, CRYBB1, ERP44, GOLGA5, TEFM, ZHX2, ADHFE1, MRPL16, ZSWIM5, WDR75, ATE1, JAKMIP2, MIR636, MED31, LYRM2, DNAJB9, RAP2A, MIR4803, PPP4R1, ST6GAL2, PPM1L, REM1, TAF1C,
DHX8, AP3B1, DNAL1, CNMD, RSF1, TYSND1, SYPL2, DLX1, HMGB2, PURB, PIGF, AMIGO3, LUZP1, MARVELD2, SDK2, WIF1, STK26, TARBP1, ZNF786, ITGB1, SUN2, ARHGAP11A, IRAG1-AS1, SUCLG2, FAM171B,
HACD1, FAM86C1P, ARHGAP10, NOS1AP, BORCS5, OGFOD1, NSUN3, CYP39A1, ZNF527, IFT46, HSPA14, ZNF85, VIL1, IFT81, TOMM7, GLRX, BLOC1S6, MIR3917, FBXO4, ZNF876P, TMX2, MIR4741, MARCHF4, ATG2B, VAV3,
WFDC2, GDE1, ZBED6, CHGB, NAE1, ZFAND4, C6orf52, CHM, ZNF253, MRPL18, MIR4468, GSTK1, SMAD6, ZNF560, ATXN2L, RLIM, ANKRD28, FNIP2, TMEM167A, AFF4, NEUROG1, ASAH2B, PSMA1, GPR150, GMPS,
UBE2W, RAB10, CDC42EP3, PDE3A, DHX40, MCEE, PLOD2, DHX32, FAN1, MRPS14, NBPF3, TACC3, DIS3, NANP, EDEM1, CCDC92, CAT, PRPF3, CYB5R3, SPTBN1, UQCR10, HNRNPDL, LRFN5, ZG16, ETFDH,
SNORA61, ZNF83, TRPC1, TERF2, YY1, NFYA, LRRTM1, RFC1, IMPACT, COPS4, G6PD, FBXL12, CLTC, MIR4460, CRB3, CASZ1, ZNF442, SLC33A1, HTT, TMEFF2, PAPOLG, JADE3, KLHDC1, GPHRA, ERLIN2,
CNKSR2, RGS17, SNORA14B, ABHD17A, DROSHA, VPS37B, UBE2D3, STON1, SERTAD2, NIPSNAP3B, PSMB1, LOC100130899, DECR1, EXOC7, KCNA10, SLFN12, ANXA4, GATA2, LPIN2, ANKRD18B, BBIP1, MANSC1, MCM7, MED13, CDC73,
CEP120, RNF38, ODR4, MRTFA, USP53, IFT52, SAMD15, TEKTL1, CEP78, GTF3C4, SGSM3, RAB39B, LAMTOR5, USP1, MMP16, RBM43, ZBTB8A, LOC284648, POLE4, SPMAP2, SPTSSB, ALG2, NUB1, RAD54B, LRRIQ1,
RNASEH2B, JHY, ELOVL7, HNRNPK, SH3GL2, RBM26-AS1, CABP4, HDAC6, RBM26, MCM8, IPMK, SMAP1, PALS2, POU2F1, DKC1, SLC37A2, ZNF507, SLIT2, HDIP1, LOC100506472, SEMA5B, TFPI2, CHSY3, GXYLT1, GNPNAT1,
TIPE1, PGM2L1, CDK2, LOC284080, PIGX, ABL2, ROCK1, PET117, RAMAC, WDHD1, TEN1, ACTR3, VCF2, ANGPTL5, B4GALT5, IFT74, MRM3, PJVK, MCCD1, PDP1, ZNF721, RNF216P1, JUN, AGPAT5, BTAF1,
LRRC8C-DT, HMCES, C18orf63, MSH3, NCBP3, SMARCC1, ZDHHC23, POTEF, COX7A2, ZBTB10, SAP30, PARK7, CDH9, ELAPOR2, ERAL1, TSLIG3C, ELP1, NCOA4, PPFIBP2, PAFAH2, ASTE1, CATSPER2P1, ITGAL, POFUT3, ZNF385D,
PKIB, SOBP, HES1, RASSF9, AFG1L, NPY2R, NIFK, SELENOK, PGK1, VEZF1, PCLO, CEP41, GRK3, NT5C3A, SULT2B1, ERO1B, KHDRBS1, RABGEF1, SMYD2, SANBR, MZT2A, SLC9B1, YARS2, QTRT1, TMEM141,
ZNF768, TMEM126B, TOPBP1, ZNF24, RPL22L1, GNL3L, TRIM37, GINS1, APPL1, FAM53A, SPEF2, GFPT1, INTS10, MON2, ZNF350, MAP3K7, KIRREL3, PPP4R2, ITGB3BP, CD40, UBE2V2, SLC27A2, RASA1, RPP14, ACTC1,
SNTB1, NRDE2, TCF20, AHCYL1, OGT, MIR1284, ATP8B1, SPICE1, JKAMP, NID2, LCORL, CASC3, CGAS, TMEM131L, RAPH1, ENPP5, NCAPD2, UNC119, MTPN, SEMA4A, EFHD1, REL, ASH1L, BNIP1, BCL2L13,
PPP1R3D, RILPL2, AFF1, FZD2, SFT2D2, CYFIP1, LBX2, RIGI, DICER1, SNAR-E, CCDC178, UBE2J1, C4orf33, PIP5K1B, SOWAHD, ASB8, FH, BEND6, XPO1, RAB18, MIR140, GPR87, C3orf80, ZNF823, NBR2,
DLG1, SAMD4A, PLD3, PPIG, RND1, TMED5, ZKSCAN2, ODF2, C5orf34, RBM7, STXBP5L, LSM3, SETMAR, HPD, FSD1L, MIR4515, CCDC34, DCLRE1B, DMPK, CWC27, TTC21B, DMAP1, GPR155, STAT4, ZNF606,
VAPB, ZCCHC7, DMTF1, GINS3, DOK5, TMEM144, SLC9A7, TARS3, GALM, AMER1, ALDH7A1, DCAF5, LRRC58, PIP4K2A, TIGD7, SCYL2, GJC1, C6orf89, GH2, SNORA50C, STAM, LINC00467, CEP250, SLF1, LOC730101,
GRB14, DNAJC24, RAB3C, SUCO, TPD52, SDHAF2, BEX2, KANSL1L, PRMT2, WDPCP, SEC63, WDR11, RBFA, OPN3, DTL, RNF138P1, APOB, FAM149B1, CRX, LOXL4, C19orf47, SMURF2, RNFT1, USPL1, FGF6,
HSPB7, PELI1, TGS1, PIK3R1, ALKBH7, MRPS9, FSIP2, TAX1BP1, CXCL3, CELF4, FOXN2, TUBE1, TTLL5, GCA, ARHGEF26-AS1, FAM50A, SLC60A2, PIGA, H3P6, EFHC1, KIF14, AMN1, LDAH, COX15, METTL13,
METTL6, UPRT, ADCY5, NOL9, DYNLRB1, SSX2IP, ABCA17P, TAF7, SH3GL3, ANKRD33, CXCL2, MIR484, SGSM1, FAM8A1, GOLPH3L, TRIB2, ARHGAP17, CCDC186, MPPE1, PLXDC2, PPM1G, AIG1, ERGIC2, PCNX2, SNCAIP,
RBKS, GRTP1, ATOH1, DPY19L2, MRPL44, DSG2, GSG1L, MIER1, RIMKLB, CNOT10, RAD9B, SRRD, GLA, HEATR5B, COMMD10, GOSR2, ZBTB35, IGF2BP1, CCAR1, GK, PTBP2, THAP5, AMDHD1, PPIL1, NDUFAB1,
TMEM263, FAM86EP, SLC66A1, DNAI4, PSMD10, SPEN, ZNF780A, RPS26, DDX42, FBXL3, SUZ12, SYCE3, SCARNA21, ZNF546, RTKN2, SLCO4C1, THBD, ATM, LATS2, DKK1, FBXW8, ZNF630, MRPS6, GGPS1, CDHR1,
APOO, KLK8, NUP54, PPP1R42, KHDC1L, PVR, PEX3, TXNL1, PRAF2, EMBP1, CSNK1G1, NCAPG, NOP53, MARCKS, PLEKHA8, SLMAP, TP53RK, PPWD1, CDH2, OTUD4, GLS2, C5orf22, GUCY1A2, SNORD104, RGL1,
PRKAB1, AASS, AGO4, CNN3, ZSCAN9, LOC441666, FAM241A, TMEM62, CHD7, CMTM6, RPF1, SLC25A36, EMC7, LPCAT2, ACSM3, ARSA, PPIH, SAMD4B, C9orf78, EIF3E, TM9SF3, KRTCAP3, FHIT, ATP1B2, PRPF19,
ARRDC3, KPNA1, SIGLEC8, CD164, MAP2K5, PAXBP1, FLT3, LAMTOR3, MSI2, TOP6BL, SNORD47, MRPL52, PFKM, ZMAT5, RPS2P32, SLC30A6, SENP1, LOC100506207, CCDC175, PTPN1, PSTPIP1, KDSR, TRAPPC8, SECISBP2L, MANF,
ITGA1, EMSY, NCSTN, DPEP3, PRSS12, MMAA, PGM2, DMAC2, AKR7A2, PDSS2, SLTM, KLC1, ZNF334, CDK20, CTBP2, SH3GLB1, MRPL15, INSM1, EAPP, CHMP2B, CLCN5, CSRNP2, CYRIB, MEF2A, ZNF268,
MMS22L, RNF8, AREL1, CCT4, DPY19L4, ZNF436, SDCBP, GRAMD1B, SNRPB2, LIMS1, AHI1, HTATSF1, PTPN3, PNMA8A, ZNF333, SH3BGRL, ZNF174, TCF12, PCSK1, PMS1, GSTA4, ZFP28, MPZL3, DYRK3, ZMAT1,
ZFYVE16, FIRRM, MYEF2, EPRS1, TOMM6, CERS5, ACAD11, ZNF585A, CBLL1, PLPP5, ST7L, ICAM5, ARNT, DDX60L, TSSK3, SESTD1, PAWR, ZNF135, GPR63, SESN3, UTP14A, GGACT, ZC3H15, HOXA3, KRT19,
SETD2, SREK1IP1, MUC1, DNAJA1, ZNF33A, CLSTN2, STK32A, SHISAL2A, CDCA4, KMT5A, MELK, RPRD1A, UBE2G1, ZNF35, TMEM94, IFT88, MIR1539, DNAJC1, CENPP, SF3B5, MAP3K21, TMSB10, BMP8B, STAG1, AVEN,
ITGA3, DCUN1D1, RNF185, USP8, COMMD3, WDR59, DCTN6, MEMO1, DNAJC13, SNORD105B, SLC35D1, TDG, NDUFA3, MAN1C1, TMX4, MTRF1, NUP58, KIAA1143, CEP83, UXT, LOC339529, RUVBL2, PM20D2, FKBP9, LOC257396,
MXD1, SEC22C, XIAP, SPDL1, ZNF621, CCDC25, CNTNAP1, SRSF6, GTF3C3, PUDP, NMNAT1, TENT5C, PKD2, UBAP2, TBC1D25, RTN1, HINT1, BAIAP2L2, GTF2H3, NT5M, TIRAP, MCU, LOC644145, CTSC, LCMT1,
ZNF815P, DENND4A, KARS1, EXD1, KIF27, MTRES1, DHX57, GBA1LP, LOC100268168, GRPEL2, CAP2, SLC8A3, MED19, EFR3A, CMC4, FZD4, RPL30, PRKD1, YY1AP1, DDX18, SNN, NEK9, ADAMTS3, ACAD10, SPNS1,
ZNF763, NDEL1, AK8, MIR3613, SEC22B, PQBP1, DDX11, TENT4B, GABBR2, SNRNP35, LPAR4, POP5, SHD, ZNF682, BRIX1, ZNF490, HMGXB3, CLCN4, ANLN, GALNT7, CAMK4, SLC25A19, TANC1, TMCO1, MIR548C,
FRMD5, KDM5D, SLC1A1, RLF, SCML1, JMJD6, NBEA, ZNF225, UBE4A, VPS37C, CCNA2, SPDYC, TRMO, MIR1281, MBNL1, ZNF302, SPCS1, UBE2R2, GRHL2, MED8, IRS1, ANAPC13, SLC25A32, PRR15, CYP2U1,
PLEKHH2, KTN1-AS1, HMSD, TRANK1, STEAP2, RELCH, LRRC75B, THG1L, PIH1D2, ZNF677, LTB4R2, ZMYM6, ANXA3, NAGPA, KHDRBS3, FNDC3A, SUB1, KIF13A, PRR19, CARTPT, MIR3150B, CHSY1, RRM2B, ZNF25, PIGM,
PHTF1, FAF1, ADD3, ABCD3, CENPC, CNIH3, CES2, FSTL5, ITGAX, PIN4, INTS14, RAB7A, ZNF451, PLA2G12A, KLHL3, ARHGEF28, CAMTA1, UQCC2, PRKAR2B, HERC6, LAMC1, NUDT2, LINC00229, ZC4H2, CHAC2,
KDM1B, EPHA6, DHRS4, ABCE1, NDUFAF4, ACTR10, CTSO, NDUFS3, FAM86C2P, AKAP9, AMIGO1, BORA, GOLGB1, FMR1, METTL18, FYRD1, OIP5-AS1, BBS5, ATG12, DYNLRB2, ZNRF1, FAM120A2P, NAA30, MIS18A, SKA1,
VMO1, ACER2, KIF20B, FAM229B, METTL1, SNORD18C, RAP1B, CRYL1, DSTN, NEFL, VPS37A, UPF3B, ATAD1, ZNF470, CNP, AS3MT, UCHL3, FBXO30, APLP2, HSD17B12, SPDYA, MT2A, TSNAX-DISC1, C1QTNF2, ALS2,
LOC100288842, GAP43, CEMIP, SPRTN, ZNF224, H2AC20, HMBOX1, SRY, SPAG16, SEMA6A, COCH, SNX2, CALCRL, ACOT13, ARMCX6, RAB3IP, ZNF367, LCLAT1, GP5, SHISA3, GPD1L, POP4, PMS2P4, PPP4R4, EIF2AK3,
DDX59, UBE2F-SCLY, THRB, TBCK, UAP1L1, DECR2, ZNF343, HTR7, SYS1-DBNDD2, AGO3, ANKRD40, GTF2H2C, RANBP9, FAM234A, ALPP, UBXN4, SMG7-AS1, TCEANC, TOMM70, SLC35A3, SEC61G, CYB5R1, GTPBP8, GMNN, SNORD2,
CD200, BCL7B, ERLIN1, TMA16, COPB2, NUMA1, USP51, P2RX7, LAMA4, PI4KA, ZNF783, SUPT6H, CCDC191, DDX50, PDCD10, MIR99B, CAMK2D, YIPF6, UBXN2B, TOP1P2, ZNF675, ORC1, SARS1, AGA, ZNF547,
SMC6, ZMYM5, SLFN5, SPATA7, MCAM, ZNF20, DDX19B, FAT4, MAN2A1, FRMPD1, MIRLET7E, ZMIZ2, KRTAP10-6, RSPO4, ZNF664-RFLNA, PLEKHF2, MARCHF3, NOAZFP, FGFR1OP2, RNF34, GAD2, ALCAM, CFAP141, LRRIQ3, IGSF3,
ZNF417, DAB1, SNAP25, ZNF354A, DYNLT3, SOCS4, CGGBP1, ZBTB1, ITGA11, PIM2, WRN, ZFR, PTPRO, SNRK, USP24, NIN, NEFM, TLR5, TASOR, SRP9, FN1, AVPR1B, ADO, ASXL3, UGCG,
MTERF4, CMSS1, RPN1, GNGT2, SMURF1, WDR19, GHR, AASDH, HOMEZ, PAQR9, MMADHC, MTRFR, CAAP1, MRPS27, LYSMD3, KIF5A, CDC7, CD2AP, TUT7, SLC35F6, BEX4, DNAI7, HLCS, GPRIN3, TMEM237,
UBE2E2, TFPT, FBXO28, KGD4, WDR48, CDK17, RANBP2, RPL29P2, THEM5, UBASH3B, ODAD2, NPBWR1, DDR2, PDLIM5, USP36, TTLL6, GDF3, PDCL3, SIRAL1, SPTSSA, LDHB, HSD17B10, SHLD2, CDC42SE2, SMIM11,
HARS1, EEF1B2, XRN2, PLPP3, SMIM12, PDE3B, FOXD2, LTBP1, SNX4, CKM, PORCN, METTL16, SPIN2B, TSLIG3A, SLC25A46, PHKA2, DUS4L, SGIP1, FEZF2, ACBD3, DGLUCY, KRABD5, MIR497HG, MLLT3, MIR769,
LAMC2, DENND5B, RBM15, GOLGA7, PAXIP1, HNRNPLL, TIMP4, OFD1, DCHS1, UBAC2-AS1, ADAMTSL1, PLPPR5, TSEN15, LOC441242, C9orf85, RPS27, ZNF850, CITED4, TTC7A, RASA2, COPS2, ARL6IP6, FERMT1, GPR161, MRE11,
SERP1, SMAD1, TRAPPC2, TMEM67, ZNF454, PPRC1, XKR9, CNOT6, ZNF814, BCAP29, EIF3M, DPY30, CASP8, LSM1, AP1M2, CCRL2, ORMDL1, ZBTB43, C1GALT1, CENPL, ZNF738, SENP7, MIR148A, ELK3, INKA2,
PHTF2, LMAN1, ITPR2, PCDHB15, GATA6, ZNF18, ADAMTS12, VMA12, TRMT61B, DHFR2, SMAD5, SPRY2, AMZ2, TMED4, ARMCX2, AHCYL2, RAB39A, WSB1, ZNF197, LGR4, SPAG5-AS1, TIPIN, ELMO2, ANKRD44, ANAPC1,
GOLM2, BTBD9, SNHG5, CDC40, LOC100126784, CSPP1, TGFBRAP1, TMEM168, NIM1K, PON3, SNORD80, LDOC1, RCHY1, ARNT2, FRS2, TSPAN19, CTSD, STARD3NL, TRIM4, CREM, HYCC2, KYAT3, TIGD4, NDUFA12, SMAD2,
GABARAPL1, GANC, NYNRIN, EPHX2, EFCAB13, LRRC49, ANKRD50, BLTP2, ZNF266, ANKRD42, HFM1, LGI4, MARCHF7, PDCD11, AKAP11, CDK8, EIF2A, LDB2, ATP6AP2, CNBP, ZDHHC15, HBS1L, TNKS2, SNTB2, GPATCH2L,
DCAF8, ARFIP1, RUSC2, CA13, NMU, RIOK2, EME1, RAB30, PIK3R3, ATP2B2, MOCS3, FAM217A, CTNNA2, ZFAND1, SEC22A, PFN4, NMT2, LOC653712, GPR75, ST8SIA2, ZNF684, GALNT6, SSH2, ADGRL4, ZNF767P,
ITPRID2, TTF2, PIGH, LNP1, FBXO16, SP5, TBC1D32, NCOA3, HERC5, BLVRB, PURG, NCOA6, SNORA33, TAF4B, DNAAF6, CSTF3, SLC5A1, RORC, MORN2, RNF125, ZNF44, KPNA7, ZNF573, GAS1, POPDC3,
HIKESHI, ARFGEF3, ARHGAP22, FAM114A2, ARSJ, VWDE, CCDC112, SMARCAD1, MTF2, LOC646762, MACF1, MAPK1, LIMCH1, WTAP, PSMA4, CPLANE1, DCBLD2, MGC72080, STPG2, LINC00471, EXOG, OSBP2, NDFIP2, NAALAD2, CAHM,
HEXA, MAP9, TAF9B, ASNS, RABGAP1L, DNAH10, NPAT, ACAD9, HERC4, RAB11FIP2, SPRED1, TMEM183BP, IFNGR1, FAM131C, TEAD1, PIK3CD, DORIP1, SETD3, NDUFV3, VPS4B, FGD4, TTC12, CFAP45, MCTS1, NET1,
MTIF2, SRRM4, PRPF4, ZNF143, PAICS, SAR1A, BCR, ARL6, ABCC5, SLC5A3, VPS33B, GPR137C, MAZ, SNW1, TOX3, PELI2, GTF2IRD1, ADPRM, SUGT1P1, TMSB15A, ABI3, ZNF664, DEDD, PIR, XPO5,
HMGCR, RNF135, CREBL2, DDHD2, PHC3, CDK1, PLEKHA8P1, SPTAN1, UFD1, COPRS, HDAC4, INVS, STK32B, CEP20, FKBP5, RNF220, PXYLP1, MTERF2, SENP5, ELF5, ANK3, VAMP4, GGNBP2, NBEAL1, ZNF397,
PRKACB, DLGAP1, METTL17, MRPS15, GOPC, TSC22D2, SP110, CWC15, SERBP1, ADK, CMTM5, FPGT, ZNF582, LINC00339, FBXO27, CDC42BPB, TJP1, ZNF548, ANXA2R, DPH3, DNAJA4, EXTL2, ACP3, SEMA5A, ZNF624,
SNX6, KCTD20, GALNT18, MYLK3, NDUFAF2, FAM174A, ATP6V0A2, TBX20, ZMYM1, PSMD9, SNRPA1, MIR3907, ATRN, KCNN2, CIT, MAFF, LHFPL4, PON2, C6orf62, RBMXL1, LSG1, PRIMA1, ZNF257, TMEM123, WNT7A,
TSPAN6, SLC7A5P1, RAB1A, OSGEPL1, SEC11C, SNORD103B, DAP3, HP1BP3, LACC1, LRRTM4, MFAP3, CA2, RUSF1, PCCA, VRK2, MIR320A, RRP15, TATDN1, LOC100288974, BASP1-AS1, OSBPL6, ADAM17, ZSCAN25, UBE2F, RABL3,
TRPC4AP, FBXO22, CFAP57, C1orf52, SDC1, TCTN2, DARS2, OXTR, ZNF594, SELENOF, SLC71A3P, ZNF706, SNORD79, EPCAM, MED23, FDX1, VTN, UCHL5, RNF182, RECK, STAG3L2, SNX10, C1GALT1C1, ATP5MG, ZNF528,
SCAF8, CDO1, UBTD2, MB, MIR423, TUBGCP4, FBXO5, ZNF584, IDE, CCNE2, RNF141, LAMA2, METTL22, MED6, PTPN12, EAF1, YPEL5, SFSWAP, PRKAR1B, ARMC1, MFN1, TMEM183A, ZNF215, NECAP1, SNORD115-3,
POLI, TAF11, ADRA1A, NEXN, ZNF277, LIMA1, FANCB, SPRED3, STX18, AXDND1, TRAM1, ANAPC10, NUDC, STAT3, PTBP3, EGR3, CARF, ALG10, ZNF562, BBS10, PLIN2, HS2ST1, PPHLN1, MIR4665, C2CD3,
SIM2, FAM133A, GFM1, SLC26A2, LOC100289361, FBXL4, BCDIN3D, RPL37A, NUP205, ETF1, ZBTB26, FER1L5, TRAF6, C1QC, DENND2C, MOGAT1, PTPN13, FAM110C, ZHX1-C8orf76, ZDHHC21, ZNF274, MKI67, ATRX, UBN2, UNC5C,
ZMYM4, SUPT3H, PCNX4, EPHA4, RMI2, PLAAT5, SETDB2, SLC67A2, ZNF791, ING3, LCA5, TNFRSF10C, FLJ42351, DDX23, TDRD3, ARL1, ATP5PB, FTH1, DR1, MIR22, C1orf115, FAS, STAMBPL1, NLRP14, ORC5,
ASXL1, RMI1, UTP15, CCNJL, HERPUD2, PDZD4, CYBRD1, LRIG1, ARB2A, MIR4313, SOCS6, CAPRIN2, IRX2, KCNMB4, RNF146, ADAMTS6, RNF216, DCAF10, PARP16, TMED8, UBL7, STT3B, ZNF445, RPPH1, STUB1,
ARL6IP1, HSD17B7, COMT, DSCC1, CD59, RFWD3, ZNF182, NFAT5, SFMBT1, GLCE, AFAP1, CRISPLD1, FOSL2, RASL12, YIPF5, TSNAX, NUP155, C18orf32, TBC1D8B, ZNF695, NAGK, OXT, NDUFB9, CHPT1, RBFOX2,
FAM114A1, LOC100288846, KLF4, YARS1, IL1RAP, SKIC3, ZC2HC1C, TRAPPC11, HDAC2, TRIM33, LOC100288069, ABRACL, KHDC4, RIPK2, KATNIP, CDC23, SPRYD7, MIR296, RNLS, MBOAT2, CD47, DHX29, GTF2B, MTFR2, SPECC1,
MTX2, GSPT2, AP4M1, LIN7C, SSTR4, TPX2, DCAKD, NECTIN3, PTDSS1, ZNF276, ADAMTS4, LRRC28, RALGPS2, CALCB, MAP3K5, NDNF, RASSF8, ITM2A, RAB28, CEP70, JAZF1, USP22, LRRC4C, VANGL1, RB1CC1,
ZNF577, ZNF788P, PHKB, STX17, THNSL1, CERS6, KNDC1, LOC113230, CFAP20, BTBD1, AASDHPPT, CCNE1, NAAA, CCNDBP1, RPL17-C18orf32, BDNF-AS, MAX, FAM204A, NDUFS1, INTS13, GUF1, AKIRIN2, KLHDC7B, JRKL, TANGO6

Set: H3K27ac_iPS DF 19.11
